# abnormal free fatty acids level

Organism: Mus musculus (genes given as human orthologs)
Source: Harmonizome dataset MPO Gene-Phenotype Associations
Set type: phenotype
Association: gene-phenotype associations from phenotyping studies of knockout mice
Measurement: association by various assays depending on phenotype

any anomaly in the concentration of the fatty acids which occur in plasma as a result of lipolysis in adipose tissue or when plasma triacyglycerols are taken into tissues (Mammalian Phenotype Ontology, MP_0010358)

Genes (127):
- ACADL (acyl-CoA dehydrogenase long chain)
- ACOT13 (acyl-CoA thioesterase 13)
- ACSS1 (acyl-CoA synthetase short chain family member 1)
- ACTB (actin beta)
- ADCYAP1 (adenylate cyclase activating polypeptide 1)
- ADIPOQ (adiponectin, C1Q and collagen domain containing)
- ADRA1B (adrenoceptor alpha 1B)
- AGPAT2 (1-acylglycerol-3-phosphate O-acyltransferase 2)
- AHSG (alpha 2-HS glycoprotein)
- ANGPTL3 (angiopoietin like 3)
- ANGPTL6 (angiopoietin like 6)
- ANKRD26 (ankyrin repeat domain 26)
- APC (APC regulator of Wnt signaling pathway)
- APOA2 (apolipoprotein A2)
- BBS12 (Bardet-Biedl syndrome 12)
- BCAT2 (branched chain amino acid transaminase 2)
- BCO1 (beta-carotene oxygenase 1)
- BSCL2 (BSCL2 lipid droplet biogenesis associated, seipin)
- C3 (complement C3)
- CAV1 (caveolin 1)
- CAVIN1 (caveolae associated protein 1)
- CBL (Cbl proto-oncogene)
- CCDC120 (coiled-coil domain containing 120)
- CCDC80 (coiled-coil domain containing 80)
- CCL13 (C-C motif chemokine ligand 13)
- CD36 (CD36 molecule (CD36 blood group))
- CDH23 (cadherin related 23)
- CEBPB (CCAAT enhancer binding protein beta)
- CES1 (carboxylesterase 1)
- CHD7 (chromodomain helicase DNA binding protein 7)
- CIDEB (cell death inducing DFFA like effector b)
- CIDEC (cell death inducing DFFA like effector c)
- COQ4 (coenzyme Q4)
- CPT1A (carnitine palmitoyltransferase 1A)
- CRBN (cereblon)
- CREBBP (CREB binding lysine acetyltransferase)
- CRHR2 (corticotropin releasing hormone receptor 2)
- CRTC1 (CREB regulated transcription coactivator 1)
- CRTC3 (CREB regulated transcription coactivator 3)
- CSF2 (colony stimulating factor 2)
- CTF1 (cardiotrophin 1)
- CYB561 (cytochrome b561)
- DGAT2 (diacylglycerol O-acyltransferase 2)
- DIXDC1 (DIX domain containing 1)
- DNAJC15 (DnaJ heat shock protein family (Hsp40) member C15)
- DNAJC5G (DnaJ heat shock protein family (Hsp40) member C5 gamma)
- DUSP1 (dual specificity phosphatase 1)
- EPM2A (EPM2A glucan phosphatase, laforin)
- FABP3 (fatty acid binding protein 3)
- FFAR2 (free fatty acid receptor 2)
- FGF21 (fibroblast growth factor 21)
- FGL1 (fibrinogen like 1)
- FOXA2 (forkhead box A2)
- FOXO1 (forkhead box O1)
- G0S2 (G0/G1 switch 2)
- GCK (glucokinase)
- GNAS (GNAS complex locus)
- HADH (hydroxyacyl-CoA dehydrogenase)
- HADHA (hydroxyacyl-CoA dehydrogenase trifunctional multienzyme complex subunit alpha)
- HNF4A (hepatocyte nuclear factor 4 alpha)
- HRH1 (histamine receptor H1)
- IFT80 (intraflagellar transport 80)
- INPP5K (inositol polyphosphate-5-phosphatase K)
- INPPL1 (inositol polyphosphate phosphatase like 1)
- IRS1 (insulin receptor substrate 1)
- IRS2 (insulin receptor substrate 2)
- KDM3A (lysine demethylase 3A)
- KMT2B (lysine methyltransferase 2B)
- LDLR (low density lipoprotein receptor)
- LEPR (leptin receptor)
- LGALS12 (galectin 12)
- LIPA (lipase A, lysosomal acid type)
- LIPE (lipase E, hormone sensitive type)
- LONRF3 (LON peptidase N-terminal domain and ring finger 3)
- MC4R (melanocortin 4 receptor)
- MGAT4A (alpha-1,3-mannosyl-glycoprotein 4-beta-N-acetylglucosaminyltransferase A)
- MLXIPL (MLX interacting protein like)
- MTRF1L (mitochondrial translation release factor 1 like)
- MYO7A (myosin VIIA)
- NCOA3 (nuclear receptor coactivator 3)
- NCOR1 (nuclear receptor corepressor 1)
- NMU (neuromedin U)
- NOS3 (nitric oxide synthase 3)
- NPY1R (neuropeptide Y receptor Y1)
- NR1D2 (nuclear receptor subfamily 1 group D member 2)
- NR1H4 (nuclear receptor subfamily 1 group H member 4)
- NRCAM (neuronal cell adhesion molecule)
- NSUN2 (NOP2/Sun RNA methyltransferase 2)
- NUAK2 (NUAK family kinase 2)
- OSMR (oncostatin M receptor)
- PABPC4 (poly(A) binding protein cytoplasmic 4)
- PDE3B (phosphodiesterase 3B)
- PDK4 (pyruvate dehydrogenase kinase 4)
- PEX11A (peroxisomal biogenesis factor 11 alpha)
- PEX2 (peroxisomal biogenesis factor 2)
- PHYH (phytanoyl-CoA 2-hydroxylase)
- PLIN1 (perilipin 1)
- PLIN2 (perilipin 2)
- PLIN5 (perilipin 5)
- PNPLA2 (patatin like domain 2, triacylglycerol lipase)
- PPARA (peroxisome proliferator activated receptor alpha)
- PPARG (peroxisome proliferator activated receptor gamma)
- PPARGC1B (PPARG coactivator 1 beta)
- PPM1L (protein phosphatase, Mg2+/Mn2+ dependent 1L)
- PRKAA2 (protein kinase AMP-activated catalytic subunit alpha 2)
- PRKCI (protein kinase C iota)
- PRPSAP2 (phosphoribosyl pyrophosphate synthetase associated protein 2)
- RARRES2 (retinoic acid receptor responder 2)
- RNF7 (ring finger protein 7)
- SCP2 (sterol carrier protein 2)
- SGMS2 (sphingomyelin synthase 2)
- SIRT6 (sirtuin 6)
- SLC27A5 (solute carrier family 27 member 5)
- SLC2A4 (solute carrier family 2 member 4)
- SRA1 (steroid receptor RNA activator 1)
- STARD10 (StAR related lipid transfer domain containing 10)
- TBC1D4 (TBC1 domain family member 4)
- THEM5 (thioesterase superfamily member 5)
- THRB (thyroid hormone receptor beta)
- TLR2 (toll like receptor 2)
- TNF (tumor necrosis factor)
- TNFAIP1 (TNF alpha induced protein 1)
- TXNIP (thioredoxin interacting protein)
- TYK2 (tyrosine kinase 2)
- UCP1 (uncoupling protein 1)
- UCP3 (uncoupling protein 3)
- ZEB1 (zinc finger E-box binding homeobox 1)

Link: http://www.informatics.jax.org/searches/Phat.cgi?id=MP:0010358
